microRNA set: cellular response to type I interferon (GO:0071357)
Species: Homo sapiens
Database: miEAA, GO Annotations indirect mature

microRNAs (16):
- hsa-miR-1250-3p
- hsa-miR-6516-3p
- hsa-miR-6868-3p
- hsa-miR-146a-5p
- hsa-miR-1-3p
- hsa-miR-203a-3p
- hsa-miR-126-5p
- hsa-miR-1237-3p
- hsa-miR-2054
- hsa-miR-578
- hsa-miR-380-3p
- hsa-miR-526b-5p
- hsa-miR-375-3p
- hsa-miR-335-3p
- hsa-miR-1248
- hsa-miR-4795-3p
